# glucagon-like peptide 1 receptor activity

Organism: Homo sapiens
Source: Gene Ontology annotations
Aspect: molecular function
Evidence codes: IBA biological aspect of ancestor; IDA direct assay; IEA electronic annotation

Combining with glucagon-like peptide 1 and transmitting the signal across the membrane by activating an associated G-protein.

Genes annotated directly (1):
- GLP1R (glucagon like peptide 1 receptor): enables, IDA PMID:28514449; IBA; IEA

Identifier: GO:0044508
Parent terms: is a G protein-coupled peptide receptor activity
